SAGA complex
Candida dubliniensis CD36, Gene Ontology annotations

A SAGA-type histone acetyltransferase complex that deubiquitinates H2A and/or H2B. This complex is organized into several functional submodules: a structural core including the activator binding module and consisting of ADA1 or a homolog, members of the SPT and TAF protein families as well as promotor recruitment factor TRRAP/TRA1, a histone acetyltransferase (HAT) module consisting of GCN5/KAT2A or PCAF/KAT2B, ADA2, ADA3/NGG1, and SGF29 or homologues thereof, a histone deubiquitinase (DUB) module consisting of ATXN7/SGF73, ATXN7L3/SGF11, ENY2/SUS1 and USP22/UBP8 or homologues thereof, and in some taxa a splicing module consisting of SF3B3 and SF3B5 or homologues thereof (not in fungi). In budding yeast also contains Spt8 which distinguishes it from SAGA-like (SLIK) complex (GO:0046695).

Identifier: GO:0000124
Synonyms: Spt-Ada-Gcn5-acetyltransferase complex
Parent terms: is a SAGA-type complex; is a peptidase complex
Aspect: cellular component
Evidence codes: IEA electronic annotation

Genes annotated directly (1):
- CD36_86790 (uncharacterized protein): part of, IEA
